Crouzon syndrome-acanthosis nigricans syndrome
Rattus norvegicus, Alliance of Genome Resources disease annotations

A syndrome characterized by Crouzon-like features, premature synostosis of cranial sutures, and acanthosis nigricans that has material basis in heterozygous missense mutation in the FGFR3 gene on chromosome 4p16.

Identifier: DOID:0111161
Synonyms: CAN; Crouzon-dermoskeletal syndrome; Crouzonodermoskeletal Syndrome; Crouzon syndrome with acanthosis nigricans
Parent terms: is a autosomal dominant disease; is a syndrome; is a Crouzon syndrome; is a acanthosis nigricans
Evidence codes: IEA electronic annotation

Associated genes (1):
- Fgfr3 (fibroblast growth factor receptor 3): implicated via orthology, IEA based on FGFR3 (Hsa)
